Organism: Homo sapiens
Source: Harmonizome dataset DisGeNET Gene-Disease Associations
Set type: disease
Association: gene-disease associations curated from genetic association studies
Measurement: genetic association by data aggregation from genome-wide association and other genetic association studies

Genes (225):
ABCA4, ABCC6, ABO, ABR, ACR, ADAM8, ADIPOQ, AHR, AIF1, APOE, AREG, ARHGEF5, ARSD, ASCC2, ASF1A, ATM, ATP2C1, ATP6V1C1, ATR, BEST1, BRCA1, CAPG, CASP8, CCL21, CCL3,
CCL8, CCN1, CCR2, CD19, CD44, CD46, CD68, CDKN2A, CEBPD, CHRM3, CITED2, CLDN1, CLDN7, CLEC1B, CLEC5A, CMC1, CNN2, COL17A1, COMMD1, COMP, CPB1, CRIP3, CRP, CRYGD, CSF1,
CSRP3, CTLA4, CTSB, CTSK, CUX1, CXCL10, CXCL13, CXCL8, CYLD, DKK1, DMD, DNAAF19, DPP4, DSG3, DSG4, EFL1, EGF, EMP1, ENO1, ESR1, EXO1, F2RL1, FOXC1, FOXP3, GADD45G,
GDF15, GNA12, GNAQ, GZMA, H2AX, HAVCR1, HIF1A, HLA-B, HLA-DMB, HLA-DPB1, HLA-DQA1, HLA-DRB1, HLA-DRB5, HPX, HSP90AA1, HSPD1, IFNG, IFNGR1, IFNGR2, IFNL1, IGF1, IKBKB, IL10, IL17A, IL17B,
IL17D, IL1A, IL1B, IL1RN, IL23A, IL23R, IL27, IL2RB, IL32, IL34, IL36RN, IL4, IL4R, IL6, IL7, IMPACT, IRAK1, IRF5, ITGA2, JAK2, KIR3DS1, LRP5, MAG, MAPK3, MBL2,
MMP1, MMP13, MMP14, MMP2, MMP3, MMP8, MMP9, MMUT, MPG, MT-CO2, MTX1, MYDGF, MYO9B, NBEAL1, NCOA5, NFATC1, NFKB2, NOD2, NOS1AP, NOTCH1, NOX1, OAS3, ODF1, OMP, OSM,
PADI4, PAK3, PCYT1A, PHEX, PIK3CA, PMEL, POLG, POSTN, PPIA, PRDM9, PRDX2, PRTN3, PTGS2, PTPN22, RAD51B, RAG2, RBM45, RMC1, RTEL1, S100A8, S100A9, SART3, SEMA6A, SH3BP2, SLC22A4,
SLC24A3, SLC40A1, SLC7A5, SMARCA2, SMARCA4, SMCHD1, SMUG1, SND1, SOX5, SPARC, SPHK1, SPP1, SRGAP1, SRI, STAT3, STATH, SYK, TBPL1, TERF2, TERT, TGFB1, TGFBI, THBS1, THBS2, TIMD4,
TIMELESS, TIMP1, TLR2, TNF, TNFRSF11A, TNFRSF11B, TNFRSF25, TNFSF11, TNFSF15, TP53, TPI1, TPO, TPX2, TRAF1, TRAP, TSPO, TWNK, UBXN11, URI1, VCAM1, VDR, VEGFA, VIM, WIF1, XRCC1

Set: Superficial Ulcer
Link: https://www.disgenet.org/browser/0/1/0/C0333307
